GO term: protection from non-homologous end joining at telomere
Species: Danio rerio
Database: Gene Ontology annotations
Description: A process that prevents non-homologous end joining at telomere, thereby ensuring that telomeres do not fuse.
Identifier: GO:0031848
Synonyms: protection from NHEJ-mediated telomere fusion
Parent terms: is a telomere maintenance in response to DNA damage; part of telomere capping
Aspect: biological process
Evidence codes: IBA biological aspect of ancestor; IEA electronic annotation; ISS sequence or structural similarity

Genes annotated directly (4):
- dclre1b (DNA cross-link repair 1B): involved in, ISS
- nbn (nibrin): involved in, ISS
- terf2 (telomeric repeat binding factor 2): involved in, IEA; IBA
- terf2ip (telomeric repeat binding factor 2, interacting protein): involved in, IBA

Shown not to apply (1):
- terf2ip : involved in, ISS
